# Congenital Heart Defect

Organism: Homo sapiens
Source: PanelApp Australia gene panels (green: diagnostic grade; amber: borderline; red: low evidence)

This panel was developed and is maintained by VCGS, and contains genes associated with syndromic and non-syndromic congenital heart disease.

Genes on the panel (270):
- ABL1: green, (both monoallelic and biallelic; Congenital heart defects and skeletal malformations syndrome (MIM# 617602); Human ABL1 Deficiency Syndrome (HADS)) PMID:28288113 PMID:39155385
- ACTC1 (actin alpha cardiac muscle 1): green, (monoallelic; Atrial septal defect 5, MIM# 612794) PMID:17947298 PMID:31430208
- ACVR1: green, (monoallelic; Congenital heart disease, MONDO:0005453) PMID:29089047 PMID:19506109
- ACVR2B: red, (monoallelic; Heterotaxy, visceral, 4, autosomal 613751) PMID:9916847 PMID:30622330
- ADAMTS10: green, (biallelic; Weill-Marchesani syndrome 1, recessive, MIM# 277600) PMID:15368195 PMID:18567016
- ADAMTS19: green, (biallelic; Cardiac valvular dysplasia 2, MIM# 620067) PMID:31844321
- ADAMTS6: green, (monoallelic; Connective tissue disorder MONDO:0003900, ADAMTS6-related)
- AFF4: green, (monoallelic; CHOPS syndrome, MIM#	616368; ventricular septal defect) PMID:25730767 PMID:31058441
- ALDH1A2: green, (biallelic; Diaphragmatic hernia 4, with cardiovascular defects, MIM# 620025) PMID:33565183 PMID:10192400
- AMOTL1: green, (monoallelic; Craniofaciocardiohepatic syndrome, MIM# 621192) PMID:36751037
- ANKRD11: green, (monoallelic; KBG syndrome, MIM# 148050) PMID:27605097
- ARHGAP24: red, (monoallelic; Mitral valve prolapse, MONDO:0004910, ARHGAP24-related) PMID:21911940 PMID:39484266
- ARHGAP31: green, (monoallelic; Adams-Oliver syndrome 1 100300) PMID:21565291 PMID:29924900
- ARID1A: green, (monoallelic; Coffin-Siris syndrome MONDO:0015452) PMID:33803261
- ARID1B: green, (monoallelic; Coffin-Siris syndrome 1, MIM# 135900) PMID:35579625 PMID:35445787
- ASXL3: red, (biallelic; Congenital heart disease, MONDO:0005453, ASXL3-related) PMID:32696347
- ATE1: red, (biallelic; Congenital heart disease, MONDO:0005453)
- B3GAT3: green, (biallelic; Multiple joint dislocations, short stature, craniofacial dysmorphism, with or without congenital heart defects -MIM#245600) PMID:26754439 PMID:31988067
- BCL9L: amber, (biallelic; Congenital Heart Disease; Heterotaxy) PMID:23035047 PMID:8757136
- BCOR: green, (x-linked; Microphthalmia, syndromic 2, MIM# 300166; Oculofaciocardiodental syndrome) PMID:29974297
- BMP2: green, (monoallelic; Short stature, facial dysmorphism, and skeletal anomalies with or without cardiac anomalies 1, MIM# 617877) PMID:29198724
- BMPR2: red, (monoallelic; Pulmonary hypertension, familial primary, 1, with or without HHT MIM#178600 Pulmonary hypertension, primary, fenfluramine or dexfenfluramine-associated MIM#1786)
- BRAF: green, (monoallelic; Cardiofaciocutaneous syndrome, 115150; Noonan syndrome 7, 613706) PMID:19206169 PMID:18042262
- CCDC22: green, (x-linked; Ritscher-Schinzel syndrome 2, MIM# 300963) PMID:21826058 PMID:24916641
- CDK13: green, (monoallelic; Congenital heart defects, dysmorphic facial features, and intellectual developmental disorder, 617360) PMID:29021403 PMID:29393965
- CFC1: green, (monoallelic; Heterotaxy, visceral, 2, MIM# 605376) PMID:31633655 PMID:18162845
- CHD4 (chromodomain helicase DNA binding protein 4): green, (monoallelic; Sifrim-Hitz-Weiss syndrome (MIM#617159)) PMID:31388190 PMID:31474762
- CHD7: green, (monoallelic; CHARGE syndrome (MIM# 214800)) PMID:31833191 PMID:15300250
- CHST14: red, (biallelic; Ehlers-Danlos syndrome, musculocontractural type 1, MIM# 601776) PMID:20503305
- CIROP: green, (biallelic; Heterotaxy, MONDO:0018677; congenital heart defects) PMID:34903892
- CITED2: green, (monoallelic; Atrial septal defect 8, 614433; Ventricular septal defect 2, 614431) PMID:11694877 PMID:16287139
- COL1A2: red, (both monoallelic and biallelic; Congenital heart disease, MONDO:0005453)
- CREBBP: green, (monoallelic; Rubinstein-Taybi syndrome 1 , MIM#180849)
- CRELD1 (CRELD disulfide isomerase 1): red, (monoallelic; Atrioventricular septal defect, susceptibility to, 2; Atrioventricular septal defect, partial, with heterotaxy syndrome MIM#606217) PMID:22740159 PMID:12632326
- CSRP1: red, (monoallelic; Congenital heart disease, MONDO:0005453)
- CTNNA3: red, (monoallelic; Congenital heart disease, MONDO:0005453)
- CTNNB1: green, (monoallelic; Neurodevelopmental disorder with spastic diplegia and visual defects MIM#615075)
- CUL3: green, (monoallelic; Neurodevelopmental disorder with or without autism or seizures (MIM#619239)) PMID:37665043
- DAND5: red, (monoallelic; Congenital heart disease, MONDO:0005453)
- DCHS1: red, (monoallelic; Congenital heart disease, MONDO:0005453)
- DHRS3: amber, (biallelic; Craniosynostosis-scoliosis syndrome, MIM# 621499) PMID:40519748
- DLG5: green, (biallelic; Yuksel-Vogel-Bauer syndrome, MIM#620703) PMID:32631816
- DLL4: green, (monoallelic; Adams-Oliver syndrome 6 MIM#616589) PMID:26299364 PMID:33899511
- DMRT2 (doublesex and mab-3 related transcription factor 2): amber, (biallelic; Spondylocostal dysostosis 7, autosomal recessive, MIM# 621523) PMID:29681102
- DNAH11: green, (biallelic; Congenital heart diseases; Ciliary dyskinesia, primary, 7, with or without situs inversus, MIM# 611884) PMID:31040315 PMID:32633470
- DNAH5: green, (biallelic; Ciliary dyskinesia, primary, 3, with or without situs inversus, MIM# 608644) PMID:31638833
- DNAH9: green, (biallelic; Ciliary dyskinesia, primary, 40 618300; Heterotaxy) PMID:35116053 PMID:35050399
- DOCK6: green, (biallelic; Adams-Oliver syndrome 2 MIM#614219) PMID:28160419 PMID:21820096
- DOHH: green, (biallelic; Neurodevelopmental disorder with microcephaly, cerebral atrophy, and visual impairment, MIM# 620066)
- DTNA: red, (monoallelic; Congenital heart disease, MONDO:0005453)
- DZIP1: amber, (monoallelic; mitral valve prolapse MONDO:0004910) PMID:33811421 PMID:31118289
- EFTUD2: green, (monoallelic; Mandibulofacial dysostosis, Guion-Almeida type (MIM#610536; MONDO:0012516)) PMID:23879989 PMID:32315467
- EGFR: green, (biallelic; Inflammatory skin and bowel disease, neonatal 2, MONDO:0014481)
- EHMT1: green, (monoallelic; Kleefstra syndrome 1, MIM# 610253; MONDO:0027407) PMID:16826528 PMID:19264732
- EHMT2: green, (both monoallelic and biallelic; Kleefstra syndrome, MONDO:0012455, EHMT2-related) PMID:42434347 PMID:42386776
- EIF3A: green, (monoallelic; Syndromic disease (MONDO:0002254), EIF3A-related) PMID:41033306
- EIF3B: green, (monoallelic; Syndromic disease (MONDO:0002254), EIF3B-related) PMID:41033306
- ELN: green, (monoallelic; Supravalvar aortic stenosis, MIM# 185500)
- EP300 (EP300 lysine acetyltransferase): green, (monoallelic; Rubinstein-Taybi syndrome 2, MIM# 613684) PMID:24352918 PMID:24476420
- ERBB2: amber, (monoallelic; Congenital heart disease - left ventricular outflow tract obstruction defects; MONDO:0005453) PMID:40329538
- ESCO2: green, (biallelic; Roberts-SC phocomelia syndrome, MIM#	268300; Atrial septal defect) PMID:19574259 PMID:31976146
- EVC: green, (biallelic; Ellis-van Creveld syndrome, MIM# 225500)
- EVC2: green, (biallelic; Ellis-van Creveld syndrome (MIM#225500))
- FBN1: green, (unknown)
- FBRSL1: amber, (monoallelic; Malformation and intellectual disability syndrome)
- FGD1: green, (x-linked; Aarskog-Scott syndrome, X-linked, MONDO:0010589) PMID:7954831 PMID:20082460
- FGD5: amber, (monoallelic; Congenital heart disease - MONDO:0005453, FGD5-related) PMID:41574350 PMID:41199744
- FGF8 (fibroblast growth factor 8): amber, (monoallelic; Congenital heart disease MONDO:0005453, FGF8-related) PMID:32664970 PMID:7768185
- FGFR2: green, (unknown)
- FLNA: green, (x-linked; cardiac valvular dysplasia, X-linked MONDO:0010753) PMID:29334594 PMID:20301392
- FLT4 (fms related receptor tyrosine kinase 4): green, (monoallelic; Congenital heart defects, multiple types, 7, MIM#618780) PMID:30232381
- FMO5: red, (monoallelic; Congenital heart disease, MONDO:0005453)
- FOXC1: green, (unknown)
- FOXC2: green, (unknown)
- FOXH1: amber, (monoallelic; Congenital heart disease, MONDO:0005453, FOXH1-related) PMID:18538293 PMID:19933292
- FOXL1: red, (monoallelic; Congenital heart disease, MONDO:0005453)
- FOXP1 (forkhead box P1): red, (monoallelic; Intellectual developmental disorder with language impairment with or without autistic features, MIM# 613670; Atrial septal defect) PMID:29090079 PMID:23766104
- FRYL: amber, (monoallelic; Pan-Chung-Bellen syndrome, MIM# 621049) PMID:38479391
- GATA4: green, (monoallelic; Structural congenital heart disease, multiple types - GATA4 MONDO:0100009) PMID:15810002 PMID:12845333
- GATA5: amber, (both monoallelic and biallelic; Congenital heart defects, multiple types, 5 - #617912) PMID:28180938 PMID:27066509
- GATA6 (GATA binding protein 6): green, (monoallelic; GATA6-related congenital heart disease with or without pancreatic agenesis or neonatal diabetes MONDO:0100540) PMID:22158542 PMID:23223019
- GDF1: green, (biallelic; Congenital heart defects, multiple types, 6 MIM#613854) PMID:33131162 PMID:35351224
- GJA1: green, (unknown)
- GJA5: red, (monoallelic; Congenital heart disease, MONDO:0005453)
- GJC1: amber, (monoallelic; atrioventricular block MONDO:0000465, GJC1-related) PMID:28705318 PMID:36979038
- GLI3: green, (monoallelic; Pallister-Hall syndrome, MIM# 146510; ASD, VSD, AVSD, aortic arch anomaly, PDA) PMID:24736735 PMID:7211952
- GLYR1: amber, (monoallelic; Congenital heart disease (MONDO:0005453), GLYR1-related) PMID:35182466 PMID:38070486
- GPC3: green, (unknown)
- HAAO: green, (biallelic; Vertebral, cardiac, renal, and limb defects syndrome 1, MIM#	617660; Atrial septal defect) PMID:28792876 PMID:33942433
- HAND1: green, (monoallelic; Congenital heart disease, MONDO:0005453) PMID:39537763 PMID:39107573
- HAND2: amber, (monoallelic; Congenital heart disease, MONDO:0005453, HAND2-related) PMID:26865696 PMID:32134193
- HDAC1: red, (monoallelic; Congenital heart disease, MONDO:0005453)
- HDAC8: green, (x-linked; Cornelia de Lange syndrome 5, MIM# 300882) PMID:24403048
- HEY1: red, (monoallelic; Congenital heart disease, MONDO:0005453)
- HEY2: amber, (both monoallelic and biallelic (but biallelic mutations cause a more severe disease form); Congenital heart disease, MONDO:0005453, HEY2-related) PMID:40481234
- HNRNPK: green, (monoallelic; Au-Kline syndrome MIM#616580)
- HRAS: green, (unknown)
- HSPA9 (heat shock protein family A (Hsp70) member 9): green, (biallelic; Even-plus syndrome, MONDO:0014801) PMID:26598328 PMID:32869452
- HYAL2: green, (biallelic; Muggenthaler-Chowdhury-Chioza syndrome, MIM# 621063) PMID:34906488 PMID:28081210
- ID2: red, (monoallelic; Congenital heart disease, MONDO:0005453)
- IFT74: green, (biallelic; Jeune syndrome (MONDO:0018770), IFT74-related)
- IGF2 (insulin like growth factor 2): green, (monoallelic; Silver-Russell syndrome 3 MIM#616489)
- INVS: green, (biallelic; Nephronophthisis 2, infantile, (MIM#602088)) PMID:12872123 PMID:19177160
- IQGAP1: amber, (monoallelic; Tetralogy of Fallot MONDO:0008542) PMID:37635636 PMID:34328347
- IRX4: red, (monoallelic; Ventricular septal defect) PMID:21544582
- JAG1: green, (monoallelic; Alagille syndrome 1 #118450) PMID:26580007 PMID:19325125
- KANSL1: green, (monoallelic; Koolen-De Vries syndrome, MIM# 610443) PMID:26306646
- KAT6A: green, (unknown)
- KAT6B (lysine acetyltransferase 6B): green, (unknown)
- KCTD10 (potassium channel tetramerization domain containing 10): green, (monoallelic; multiple congenital anomalies/dysmorphic syndrome MONDO:0019042, KCTD10-related) PMID:24705121 PMID:24430697
- KDM2B (lysine demethylase 2B): green, (monoallelic; Neurodevelopmental disorder with congenital cardiac defects and variable renal and ocular abnormalities, MIM# 621474) PMID:36322151
- KDM6A: green, (unknown)
- KDR: green, (both monoallelic and biallelic; Tetralogy of Fallot, MONDO:0008542) PMID:34113005 PMID:34328347
- KLF13: amber, (monoallelic; Congenital heart disease MONDO:0005453 - KLF13-related) PMID:35369534
- KMT2A: green, (monoallelic; Wiedemann-Steiner syndrome, MONDO:0011518) PMID:35617449
- KMT2B: red, (monoallelic; Dystonia 28,Childhood-onset; DYT28(617284)) PMID:29276005 PMID:23426673
- KMT2C: green, (monoallelic; Kleefstra syndrome 2, MIM#617768; Neurodevelopmental disorder, MONDO:0700092, KMT2C-related) PMID:39013459
- KMT2D: green, (unknown)
- KRAS: green, (unknown)
- KYNU: green, (biallelic; Vertebral, cardiac, renal, and limb defects syndrome 2, MIM# 617661) PMID:28792876 PMID:33942433
- LAMA3 (laminin subunit alpha 3): amber, (monoallelic; Ebstein anomaly MONDO:0009144) PMID:37635785
- LEFTY2: red, (monoallelic; Congenital heart disease, MONDO:0005453)
- LTBP2: red, (both monoallelic and biallelic; Atrioventricular septal defect (AVSD); Mitral valve prolapse) PMID:33098376 PMID:35245370
- LZTR1: green, (both monoallelic and biallelic; Cardiac defects; hypertrophic cardiomyopathy) PMID:34184824
- MAML1: green, (monoallelic; Congenital heart disease, MONDO:0005453, MAML1-related) PMID:42246060 PMID:27997510
- MAP2K1: green, (unknown)
- MAP2K2: green, (unknown)
- MAP3K7: green, (monoallelic; Cardiospondylocarpofacial syndrome (CSCF) MIM# 157800; Frontometaphyseal dysplasia 2 (FMD2) MIM# 617137) PMID:29467388
- MAP4K4: green, (monoallelic; RASopathy, MONDO:0021060, MAP4K4-related) PMID:37126546
- MAPK1 (mitogen-activated protein kinase 1): green, (monoallelic; Noonan syndrome 13 - MIM#619087) PMID:32721402
- MAPKAPK5: green, (biallelic; Neurocardiofaciodigital syndrome, MIM# 619869) PMID:33442026
- MCF2L (MCF.2 cell line derived transforming sequence like): red, (monoallelic; vascular malformation MONDO:0024291, MCF2L-related) PMID:36760094
- MED12 (mediator complex subunit 12): green, (x-linked; Hardikar syndrome, MIM# 301068; Lujan-Fryns syndrome, MIM# 309520) PMID:32682435 PMID:18973276
- MED13L: green, (unknown)
- MED16 (mediator complex subunit 16): green, (biallelic; Guillouet-Gordon syndrome MIM#621220) PMID:40081376
- MEF2C: red, (monoallelic; Congenital heart disease) PMID:29104469 PMID:22498567
- MEIS2: green, (monoallelic; Cleft palate, cardiac defects, and mental retardation (MIM#600987)) PMID:33427397 PMID:25712757
- MESP1: amber, (monoallelic; Congenital heart disease, MONDO:0005453, MESP1-related) PMID:28677747 PMID:28050627
- MIB1: red, (monoallelic; Congenital heart disease) PMID:33057194
- MMP15: amber, (biallelic; Cholestasis; Congenital heart disease) PMID:33875846
- MYBPC3: amber, (biallelic; Cardiomyopathy, hypertrophic, 4, MIM# 115197) PMID:25335496 PMID:16679492
- MYH11: green, (unknown)
- MYH6: green, (both monoallelic and biallelic; MYH-6 related congenital heart defects MONDO:0800442) PMID:20656787 PMID:29969989
- MYH7: green, (monoallelic; Ebstein anomaly) PMID:21127202
- MYOCD: amber, (biallelic; Megabladder; congenital heart disease) PMID:31513549
- NAA10: green, (x-linked; NAA10-related syndrome MONDO:0100124) PMID:37130971
- NAA15 (N-alpha-acetyltransferase 15, NatA auxiliary subunit): green, (monoallelic; Intellectual developmental disorder, autosomal dominant 50, with behavioral abnormalities - MIM#617787) PMID:33103328 PMID:29656860
- NAA16 (N-alpha-acetyltransferase 16, NatA auxiliary subunit): amber, (monoallelic; Congenital heart disease, MONDO:0005453, NAA16-related) PMID:41148812 PMID:23665959
- NADSYN1: green, (biallelic; Vertebral, cardiac, renal, and limb defects syndrome 3, MONDO:0030077; Vertebral, cardiac, renal, and limb defects syndrome 3, OMIM:618845) PMID:31883644
- NF1: green, (unknown)
- NFATC1: red, (monoallelic; Congenital heart disease, MONDO:0005453)
- NFATC2: red, (monoallelic; Congenital heart disease, MONDO:0005453)
- NFE2L2: amber, (monoallelic; Immunodeficiency, developmental delay, and hypohomocysteinemia, MIM# 617744) PMID:29018201
- NIPBL: green, (unknown)
- NKX2-5: green, (monoallelic; Ventricular septal defect 3 (MIM#614432); Tetralogy of Fallot (MIM#187500)) PMID:25742962 PMID:26805889
- NKX2-6 (NK2 homeobox 6): green, (biallelic; Conotruncal heart malformations - MIM#217095; Persistent truncus arteriosus - MIM#217095) PMID:24421281 PMID:15649947
- NODAL: amber, (monoallelic; Heterotaxy, visceral, 5 (MIM#270100)) PMID:9354794 PMID:19064609
- NONO: green, (x-linked; Mental retardation, X-linked, syndromic 34, MIM#	300967) PMID:26571461 PMID:27329731
- NOTCH1: green, (monoallelic; Adams-Oliver syndrome 5 (MIM#616028)) PMID:25963545 PMID:25132448
- NOTCH2: green, (monoallelic; Alagille syndrome 2 (MIM#610205); Hajdu-Cheney syndrome (MIM#102500)) PMID:16773578 PMID:21378985
- NOTCH3: green, (monoallelic; Lateral meningocele syndrome, MONDO:0007537) PMID:32141180
- NPHP3: green, (unknown)
- NPHP4: green, (unknown)
- NR2F2: green, (monoallelic; 46,XX sex reversal 5 - MIM#618901; Congenital heart defects, multiple types, 4 - MIM#615779) PMID:24702954 PMID:29478779
- NRAS: green, (unknown)
- NSD1 (nuclear receptor binding SET domain protein 1): green, (unknown)
- NTRK3: red, (monoallelic; Congenital heart disease, MONDO:0005453)
- NUP188: green, (biallelic; Sandestig-Stefanova syndrome MIM 618804) PMID:32275884
- ODAD4: green, (biallelic; primary ciliary dyskinesia 35 MONDO:0014910) PMID:34215651 PMID:33746037
- OSR1: red, (monoallelic; Congenital heart disease, MONDO:0005453)
- PAK2: red, (monoallelic; ?Knobloch syndrome 2 MIM#618458)
- PAN2: green, (biallelic; Developmental delay with variable cardiac and renal congenital anomalies and dysmoprhic facies, MIM# 621384) PMID:29620724
- PBX1 (PBX homeobox 1): green, (unknown)
- PCDHA13: red, (other; Hypoplastic left heart syndrome, MONDO:0004933) PMID:40988636
- PCSK5: red, (monoallelic; Syndromic congenital heart disease, MONDO:0100614)
- PFKP: amber, (monoallelic; Congenital heart disease, MONDO:0005453, PFKP-related) PMID:42385441
- PIGL (phosphatidylinositol glycan anchor biosynthesis class L): green, (biallelic; CHIME syndrome, MIIM#	280000) PMID:22444671
- PIGV: amber, (biallelic; Hyperphosphatasia with impaired intellectual development syndrome 1, MIM# 239300) PMID:24129430
- PITX2: green, (unknown)
- PKD1L1: green, (biallelic; Heterotaxy, visceral, 8, autosomal; HTX8 (MIM617205)) PMID:31026592
- PLD1: green, (biallelic; Cardiac valvular defect, developmental, MIM#	212093; neonatal cardiomyopathy) PMID:27799408 PMID:33645542
- PLXND1: green, (biallelic; Congenital heart defects, multiple types, 9, MIM# 620294) PMID:35396997
- POLR1A: green, (monoallelic; Acrofacial dysostosis, Cincinnati type MIM#616462)
- PRDM6: green, (unknown)
- PRKACA (protein kinase cAMP-activated catalytic subunit alpha): green, (monoallelic; Cardioacrofacial dysplasia 1, MONDO:0030876) PMID:33058759 PMID:31130284
- PRKACB: green, (monoallelic; Cardioacrofacial dysplasia 2, MONDO:0030877) PMID:33058759
- PRKD1: green, (both monoallelic and biallelic; Congenital heart defects and ectodermal dysplasia, 617364; Autosomal Recessive Congenital Heart Disease) PMID:27479907 PMID:32817298
- PRMT9: green, (biallelic; Neurodevelopmental disorder, MONDO:0700092, PRMT9-related) PMID:38561334 PMID:41260215
- PROX1: red, (monoallelic; Congenital heart disease, MONDO:0005453)
- PTPN11 (protein tyrosine phosphatase non-receptor type 11): green, (unknown)
- RAB23: green, (unknown)
- RAD21: green, (unknown)
- RAF1: green, (unknown)
- RAI2: red, (monoallelic; Congenital heart disease, MONDO:0005453)
- RBFOX2: green, (monoallelic; RBFOX2-related congenital heart disorder (MONDO:0100557)) PMID:26785492 PMID:27670201
- RERE (arginine-glutamic acid dipeptide repeats): green, (monoallelic; Neurodevelopmental disorder with or without anomalies of the brain, eye, or heart (OMIM #616975)) PMID:29330883 PMID:27087320
- RIPPLY3 (ripply transcriptional repressor 3): amber, (monoallelic; Congenital heart disease, MONDO:0005453, RIPPLY3-related) PMID:30241482 PMID:21177346
- RIT1: green, (unknown)
- ROBO1: green, (monoallelic; Tetralogy of Fallot; septal defects) PMID:28592524
- ROBO4: amber, (monoallelic; Aortic valve disease 8, MIM# 618496; bicuspid aortic valve) PMID:30455415
- ROCK2: amber, (monoallelic; congenital heart disease MONDO:0005453)
- RREB1: green, (monoallelic; Rasopathy, MONDO:0021060, RREB1-related)
- RYR3: green, (monoallelic; congenital heart disease MONDO:0005453) PMID:39762984 PMID:41022857
- SALL1: green, (unknown)
- SALL4: green, (unknown)
- SCN5A: red, (monoallelic; Congenital heart disease, MONDO:0005453)
- SEMA3A: green, (biallelic; {Hypogonadotropic hypogonadism 16 with or without anosmia - MIM#614897; congenital heart disease) PMID:28075028 PMID:33369061
- SF3B4: green, (unknown)
- SHOC2: green, (monoallelic; Noonan syndrome-like with loose anagen hair 1, MIM# 607721) PMID:19684605 PMID:23918763
- SLC37A4 (solute carrier family 37 member 4): green, (monoallelic; Congenital disorder of glycosylation; liver dysfunction) PMID:33964207
- SLIT1: red, (monoallelic; Familial bicuspid aortic valve, MONDO:0007194) PMID:36855159
- SMAD2: green, (monoallelic; Loeys-Dietz syndrome 6, MIM# 619656; Congenital heart defects, multiple types, 8, with or without heterotaxy, MIM# 619657) PMID:29967133 PMID:30157302
- SMAD3 (SMAD family member 3): green, (unknown)
- SMAD4: green, (unknown)
- SMAD5: green, (monoallelic; Congenital heart disease, MONDO:0005453, SMAD5-related)
- SMAD6: green, (unknown)
- SMARCA4: green, (unknown)
- SMARCB1: green, (unknown)
- SMARCC1: green, (monoallelic; SMARCC1-associated developmental dysgenesis syndrome (MONDO:0700123)) PMID:38128548
- SMARCE1: green, (unknown)
- SMC1A: green, (unknown)
- SMC3: green, (monoallelic; Cornelia de Lange syndrome 3, MIM# 610759)
- SMG9: green, (biallelic; Heart and brain malformation syndrome, MIM# 616920) PMID:27018474 PMID:31390136
- SMO: green, (biallelic; Microcephaly, congenital heart disease, polydactyly, aganglionosis; Pallister-Hall-like syndrome	, MIM#241800) PMID:32413283
- SMPD4: green, (biallelic; Neurodevelopmental disorder with microcephaly, arthrogryposis, and structural brain anomalies MIM#618622)
- SON: green, (monoallelic; ZTTK syndrome, MIM# 617140) PMID:27545680 PMID:27545676
- SORBS2: amber, (monoallelic; congenital heart disease MONDO:0005453, SORBS2-related; familial Alzheimer disease MONDO:0100087, SORBS2-related) PMID:34099102 PMID:32808564
- SOS1: green, (monoallelic; Noonan syndrome 4, MIM# 610733)
- SOX7 (SRY-box transcription factor 7): green, (monoallelic; congenital heart disease, MONDO:0005453) PMID:35260939 PMID:33720353
- SPEN: green, (monoallelic; Radio-Tartaglia syndrome MIM#619312)
- SPRED2: green, (biallelic; Noonan syndrome 14, MIM# 619745)
- STK4: green, (biallelic; T-cell immunodeficiency, recurrent infections, autoimmunity, and cardiac malformations MIM# 614868; CD4/CD8 lymphopaenia) PMID:22294732 PMID:26117625
- STRA6: green, (biallelic; Microphthalmia, syndromic 9, MIM# 601186)
- TAB2 (TGF-beta activated kinase 1 (MAP3K7) binding protein 2): green, (monoallelic; Mitral valve disease, cardiomyopathy, short stature and hypermobility, Noonan syndrome-like; Congenital heart defects, nonsyndromic, 2 (MIM#614980)) PMID:34456334
- TAF1: amber, (x-linked; Mental retardation, X-linked, syndromic 33 300966; congenital cardiac disease and global developmental delay) PMID:31646703
- TBX1: green, (monoallelic; DiGeorge syndrome (MIM#188400)) PMID:31428446 PMID:32110744
- TBX2: amber, (monoallelic; Vertebral anomalies and variable endocrine and T-cell dysfunction, MIM#	618223) PMID:29726930
- TBX20: green, (monoallelic; Atrial septal defect 4, MIM# 611363) PMID:17668378 PMID:19762328
- TBX3 (T-box transcription factor 3): green, (monoallelic; Ulnar-mammary syndrome, MIM#	181450)
- TBX5: green, (monoallelic; Holt-Oram syndrome, MIM# 142900)
- TFAP2B: green, (monoallelic; Char syndrome, MIM# 169100; Patent ductus arteriosus 2, MIM# 617035) PMID:11505339 PMID:15684060
- TGFBR1: green, (monoallelic; Loeys-Dietz syndrome 1, MIM# 609192)
- TGFBR2: green, (monoallelic; Loeys-Dietz syndrome 2, MIM# 610168)
- THOC6: green, (biallelic; Beaulieu-Boycott-Innes syndrome (OMIM#613680)) PMID:35426486 PMID:30476144
- TKT: amber, (biallelic; Short stature, developmental delay, and congenital heart defects; OMIM #617044) PMID:27259054
- TLL1: green, (monoallelic; Atrial septal defect 6 MIM#613087) PMID:27418595 PMID:30538173
- TMBIM4: red, (monoallelic; Visceral heterotaxy MONDO:0018677, TMBIM4-related) PMID:40744297 PMID:21282601
- TMEM260: green, (biallelic; Structural heart defects and renal anomalies syndrome, MIM# 617478) PMID:28318500
- TMEM94 (transmembrane protein 94): green, (biallelic; 30526868)
- TRAF7 (TNF receptor associated factor 7): green, (monoallelic; Cardiac, facial, and digital anomalies with developmental delay, MIM# 618164) PMID:32376980
- TXNL4A: green, (biallelic; Burn-McKeown syndrome - MIM#608572) PMID:25434003 PMID:28905882
- UBR1 (ubiquitin protein ligase E3 component n-recognin 1): green, (biallelic; Johanson-Blizzard syndrome (MIM#243800)) PMID:24599544
- UBR7: green, (biallelic; Li-Campeau syndrome, MIM# 619189; Intellectual disability) PMID:33340455
- UGDH (UDP-glucose 6-dehydrogenase): red, (monoallelic; Congenital heart disease, MONDO:0005453)
- UGGT1: green, (biallelic; Congenital disorder of glycosylation, type IICC, MIM# 621381)
- VCP: green, (monoallelic; Adams-Oliver syndrome MONDO:0007034, VCP-related) PMID:41979051
- WASHC5: green, (biallelic; Ritscher-Schinzel syndrome - MIM#220210; Ventricular septal defect) PMID:37840956
- WBP11: green, (monoallelic; Vertebral, cardiac, tracheoesophageal, renal, and limb defects, MIM# 619227) PMID:33276377
- WDR47: red, (monoallelic; Congenital heart disease MONDO:0005453) PMID:35474353 PMID:39609633
- WLS: green, (biallelic; Zaki syndrome, MIM#619648)
- WNT11: red, (biallelic; Laterality defects; complex congenital heart defects)
- ZDHHC18: amber, (monoallelic; congenital heart disease MONDO:0005453) PMID:41022857
- ZEB2: green, (monoallelic; Mowat-Wilson syndrome, MIM# 235730; MONDO:0009341) PMID:29300384 PMID:27831545
- ZFPM2: amber, (monoallelic; Tetralogy of Fallot, MIM# 187500) PMID:21919901 PMID:24469719
- ZIC3: green, (x-linked; Heterotaxy, visceral, 1, X-linked (MIM#306955)) PMID:27406248 PMID:30120289
- ZMYM2: green, (monoallelic; Neurodevelopmental-craniofacial syndrome with variable renal and cardiac abnormalities, MIM# 619522) PMID:32891193
- ZMYND10: green, (biallelic; Primary ciliary dyskinesia 22 MONDO:0014192) PMID:23891471 PMID:23891469
- ZMYND8: green, (monoallelic; Neurodevelopmental disorder, MONDO:0700092, ZMYND8-related; Delayed speech and language development) PMID:35916866 PMID:32530565
- ZNF699: green, (biallelic; DEGCAGS syndrome, MIM# 619488) PMID:33875846
- ZNRF3: amber, (monoallelic; complex neurodevelopmental disorder MONDO:0100038) PMID:39168120

Parent terms: is a Cardiovascular disorders
